Relations of Homo sapiens LGALS1 in MSigDB transcription factor motif sets, through Pathway Commons

LGALS1 has its expression controlled by E2F1; JUN; MAZ; MYOD1; REPIN1; SP1; TCF3; TFAP4.